Organism: Homo sapiens
Source: Gene Ontology annotations
Aspect: molecular function
Evidence codes: IBA biological aspect of ancestor; IDA direct assay; IEA electronic annotation; IMP mutant phenotype; NAS non-traceable author statement

Genes annotated directly (2):
- MCU: enables, IDA PMID:21685886; IDA PMID:21685888; IMP PMID:23755363; IDA PMID:24560927; 2 more
- SLC16A12 (solute carrier family 16 member 12): enables, IDA PMID:32249133

Complexes and other annotated entities (4):
- Mitochondrial calcium uniporter complex, MICU1 variant: enables, NAS PMID:24514027
- Mitochondrial calcium uniporter complex, MICU1-MICU2 variant: enables, IDA PMID:32494073
- Mitochondrial calcium uniporter complex, MICU1-MICU3 variant: enables, NAS PMID:31862210
- Mitochondrial calcium uniporter complex, MICUB variant: enables, NAS PMID:31533452

Further genes annotated to more specific terms (7):
- SLC17A6 (solute carrier family 17 member 6)
- SLC17A9 (solute carrier family 17 member 9)
- SLC17A7 (solute carrier family 17 member 7)
- UCP2 (uncoupling protein 2)
- SLC17A8 (solute carrier family 17 member 8)
- SLC2A4 (solute carrier family 2 member 4)
- MFSD1 (major facilitator superfamily domain containing 1)

GO term: uniporter activity
Catalysis of the transport of a single molecular species across a membrane; transport is independent of the movement of any other molecular species.
Identifier: GO:0015292
Synonyms: facilitated diffusion carrier; single-species transporter activity
Parent terms: is a secondary active transmembrane transporter activity
Child terms with annotated genes: hexose uniporter activity (1); membrane potential driven uniporter activity (5); dipeptide uniporter activity (1)
